Set: apoptosis
Species: Homo sapiens
Database: Harmonizome dataset KEGG Pathways
Link: http://www.genome.jp/kegg/pathway/hsa/hsa04210.html
Set type: pathway
Association: protein-pathway associations from curated pathways
Measurement: association by literature curation

Genes (81):
PPP3CC, FASLG, CASP8, AKT3, PIK3R5, AKT1, FAS, RELA, TNFRSF10B, CAPN1, DFFB, NFKBIA, MAP3K14, CFLAR, APAF1, IRAK2, PRKACB, CASP3, TNFRSF10A, BID, TNF, AIFM1, IKBKG, MYD88, BIRC2,
IL1R1, PRKAR1B, BIRC3, ENDOG, IL1A, PIK3R2, TNFRSF1A, NTRK1, TNFRSF10C, PIK3CD, PPP3CB, BCL2, CHUK, CAPN2, IKBKB, IRAK3, IRAK1, TRADD, CYCS, CSF2RB, PIK3CG, CASP9, PPP3R1, PRKAR1A, TNFSF10,
CASP10, PIK3CB, ATM, DFFA, NFKB2, PIK3R3, PIK3CA, IL3, IL1RAP, PRKACA, IL1B, PRKACG, PIK3R1, AKT2, PPP3CA, TP53, RIPK1, CASP7, BAD, TNFRSF10D, PPP3R2, TRAF2, NFKB1, BAX, CASP6,
IRAK4, IL3RA, PRKAR2B, FADD, BCL2L1, PRKAR2A
